GO term: thermoception
Species: Drosophila melanogaster
Database: Gene Ontology annotations
Description: The series of events required for an organism to receive a temperature stimulus, convert it to a molecular signal, and recognize and characterize the signal. Thermoception in larger animals is mainly done in the skin; mammals have at least two types of sensor, for detecting heat (temperatures above body temperature) and cold (temperatures below body temperature).
Identifier: GO:0050955
Synonyms: thermoreception
Parent terms: is a sensory perception of temperature stimulus
Child terms with annotated genes: detection of temperature stimulus involved in thermoception (7); sensory perception of cold stimulus (3); sensory perception of hot stimulus (2)
Aspect: biological process
Evidence codes: IBA biological aspect of ancestor

Genes annotated directly (1):
- TrpA1 (Transient receptor potential cation channel A1): involved in, IBA

Further genes annotated to more specific terms (6):
- brv1 (brivido-1)
- brv2 (brivido-2)
- Ncc69 (sodium chloride cotransporter 69)
- pain (painless)
- subdued (subdued)
- wwk (white walker)
